# trachea basement membrane

Organism: Mus musculus
Source: Alliance of Genome Resources curated wild-type expression
Aspect: anatomical structure

Genes expressed here (2):
- Lamb1 (laminin B1): (TS28, immunohistochemistry) PMID:7898049
- Lamb3 (laminin, beta 3): (TS28, immunohistochemistry) PMID:7898049

Identifier: EMAPA:37552
Parent terms: part of trachea non-cartilage connective tissue
